# ZNF75D (zinc finger protein 75D)

Organism: Homo sapiens
Source: ChEA3 tissue library, muscle
Content: genes co-expressed with the factor in samples of this tissue

Co-expressed genes (300):
CRYBG3, PCNX1, DMXL1, LRRTM2, NCOA2, SPG11, NAIP, LONP2, RBL2, SNX13, LYST, MKLN1, ARFGEF1, EFCAB13, RNF169, PIKFYVE, RUFY3, INO80D, TET2, SMCHD1, GPATCH2L, SWT1, AC002543.2, HYCC2, LRP6,
HECA, BLTP1, FAM135A, BRAF, ZNF407, VPS13C, RP11-351O1.4, TOGARAM1, ELF2, ZBTB37, DOP1A, AC092881.1, BRWD1, MYO9A, YTHDC2, UBR1, TTBK2, ATG2B, ELK4, ZNF417, AGO3, ITSN2, DENND4A, INPP4A, MON2,
ARIH1, DOCK4, ZNF780B, TRAPPC8, VPS13B, DENND11, PHC3, DDX6, USP34, LRBA, ZNF460, RALGAPA1, C2CD5, WDR7, SENP6, MGAT4A, SYNE1, MDM4, ATAD2B, ASH1L, ZNF514, ERCC6L2, BIRC6, SMG1, NR2C2,
RP11-848G14.5, PCF11, ZNF248, SHOC1, NEK4, SNRK, AKAP13, MLH3, BAZ2B, DENND4C, RC3H1, DOCK2, TAS2R30, KIAA0825, BRD10, SMG1P1, ZNF587B, LRRK2, CREBRF, KANSL1L, VPS54, TAC4, TAF1, SLC12A6, RP11-182I10.2,
ZNF81, NBEA, DGKH, FNIP1, ARHGAP26, PTPRC, WDFY3, RP11-157K17.5, RNF19A, RP11-345I18.4, RAPGEF6, MAPK14, ZNF573, RP11-453N18.1, ZFX, PRELID1P3, AP000769.1, N4BP2L2, PURA, USP15, VCPIP1, LNPEP, ZNF148, ZNF451, NHLRC2,
ZNF189, ACOX1, ATXN7, UBN2, ANKRD12, CD160, ANKRD36C, ANKRD36, ANGEL2, FBXL4, DENND3, LRIG2, SMG1P3, SIRPB2, ZNF33A, ZBED6, MORC3, VPS13D, SLMAP, RP11-767L7.2, MYCBP2, ATM, SORL1, GK5, CLOCK,
ARAP2, ZFYVE16, BCLAF3, HIPK3, SNTB2, REV3L, CARF, MARK2P8, ARHGEF12, RP11-176H8.1, RICTOR, ZDHHC21, DMXL2, TRAPPC11, SETD2, ATP6V0E1P1, MED13, ZNF442, NPL, NBEAL1, RP11-474L11.5, RP11-114M5.1, CTD-2381F24.1, PEX1, CROCCP3,
SOS1, RB1CC1, TMOD2, SNRPGP18, RP11-15J10.8, MBD5, ZNF782, SBF2, RP11-1023L17.1, NCKAP1L, PHIP, ENTPD1, SMAD4, RP1-261D10.1, ZNF594, NHLRC3, NFIB, RP11-90O23.1, KMT2C, CFLAR, DICER1, NFIA, CACUL1, ANK2, UBR5,
INVS, RP11-631M6.3, LHFPL5, TRPM7, TAS2R64P, RP11-117N2.2, GS1-124K5.2, ZNF233, ANKRD26, VPS13A, ICA1L, CEP192, KRIT1, ATRX, DNM1P47, CPLANE1, NKTR, MAGI3, CCDC66, RP11-3K24.3, ZNF529, MAP3K2, RESF1, ZSCAN29, PLEKHM3,
C9orf72, USP47, KMT2E, ZFAND4, RANBP2, TSC1, HCFC2, ZC3H11A, RP11-420A21.1, CARINH, FBXO25, PPP6R3, RP1-168P16.3, GDAP2, NRIP1, LPP, OTULIN, ICE2, INTS6, NFAT5, H2AZP4, PPP1R9A, DOCK8, RRP8, BDP1,
ZNF236, ZNF518A, STARD9, TARBP1, CEP350, JAK2, ARFGEF2, RP11-288K12.1, SETX, SYK, PIK3CG, MPV17L, DIP2C-AS1, NF1, ADGB, CHD9, ITPR2, ZNF264, POLK, TRAF3IP3, SCAI, LCOR, UVRAG, ROCK2, HEATR5B,
RWDD4P1, RAB11FIP1P1, INTS2, DENND1B, ALMS1, CCNJP2, MYO1F, PIK3R1, LDLRAD4, AC000367.1, REPS2, ZNF546, AP004289.2, HLA-DPB2, IFNK, ZNF808, TMEM161B, LINS1, BTBD7, UBR2, RP11-674I16.1, RP11-9J18.1, HECTD1, FGD4, RP5-1021I20.4
